# Pilomatrixoma

Organism: Homo sapiens
Source: Enrichr library Rare Diseases GeneRIF ARCHS4 Predictions
Set type: genes associated with a disease
Resource: https://www.ncbi.nlm.nih.gov/gene/about-generif

Genes (200):
ABL1, ABTB1, ACIN1, ACTN1, ACTN4, ADAM8, ADGRE3, ADGRE5, ADGRG3, AKT1, ANKRD52, ANXA11, AP5B1, AQP9, ARAP1, ARAP3, ARHGEF11, ARHGEF18, ATG2A, ATXN7L3, BCL9L, CCR3, CDC42BPB, CEACAM3, CEMIP2,
CHPF2, CHST15, CIC, CKAP4, CLIC4, CNN2, CNOT12, COL18A1, COL5A1, CSF2RB, CSF3R, CSNK1G2, CTDSP1, CTDSP2, CTNNA1, DCAF15, DDX17, DENND5A, DHX34, DNM2, DYSF, ECE1, EFHD2, EHBP1L1, ELF4,
ERF, ERGIC1, EXT1, FAM120A, FAM157A, FBRS, FCGR3B, FKBP10, FLII, FLNA, FPR1, FPR2, FRAT2, FSTL1, FURIN, GANAB, GATAD2A, GLT1D1, GNAI2, GNB2, GPR107, HDAC7, HDLBP, HLA-C, HNRNPUL1,
IGF2R, IL13RA1, INPPL1, ISY1-RAB43, ITGB1, KDM5C, KDM6B, KHNYN, KIRREL1, KRTAP1-1, LAMB1, LAMB2, LAMC1, LASP1, LILRB3, LIMK2, LITAF, LRP1, LRP10, MAML1, MAP3K3, MAPKAPK2, MARK2, MCL1, MGAT4B,
MINK1, MMP25, MOGS, MPRIP, MVP, MYH9, MYO1C, MYO1F, MYO9B, MYOF, NACC1, NADK, NBEAL2, NDST1, NFAM1, NIBAN2, NOTCH2, P2RY13, PACS1, PACSIN2, PBX2, PDLIM7, PGAP6, PHC2, PHRF1,
PICALM, PLCB3, PLEKHG3, PLXNB2, POFUT2, PPP1R18, PROK2, PTK7, PXDN, PXN, R3HDM4, RAB35, RAD23B, RARA, RRBP1, RXRA, SBF1, SBNO2, SCAF1, SEC61A1, SECTM1, SELENON, SEPTIN9, SERPINH1, SH3BP5L,
SKI, SLC12A4, SLC39A7, SLC44A2, SLC45A4, SLC6A6, SLC9A1, SNX18, SP1, STAT6, STK24, STK40, STRN4, SUPT6H, SZRD1, TAOK2, TBC1D2B, TCF20, TECPR2, TFE3, TGFBR2, TIMP2, TLN1, TM9SF3, TMEM127,
TNFRSF10C, TNFRSF1A, TPD52L2, TPM4, TRAPPC10, TRAPPC14, TRIM25, TRIP12, UBN1, ULK1, UPF1, VASP, VCL, VNN2, VSIR, WDR1, XPO6, ZC3H7B, ZDHHC18, ZDHHC20, ZDHHC5, ZDHHC7, ZNF592, ZNF865, ZYX
